# receptor signaling protein serine/threonine kinase activity

Organism: Homo sapiens
Source: Harmonizome dataset GO Molecular Function Annotations 2015
Set type: molecular function

Conveys a signal from an upstream receptor or intracellular signal transducer by catalysis of the reaction: ATP protein serine = ADP + protein serine phosphate, and ATP + protein threonine = ADP + protein threonine phosphate. (Gene Ontology, GO_0004702)

Genes (85):
MAP3K4, MAP3K5, MAP3K14, MAPK1, MAPK6, TAOK3, BMPR1A, STK3, OXSR1, MINK1, BMPR1B, PAK2, ACVR2A, TGFBR1, MAPK7, MAP2K3, MAPK10, BMPR2, TGFBR2, MAP3K6, STK24, PAK4, MAP4K1, MAP4K5, PAK5,
PAK3, PAK6, MAP3K10, MAP3K19, TGFB2, MAP2K6, SLK, SBK2, STRADA, IRAK1, MAP3K21, MAPK11, MAPK15, MAP3K3, TNIK, PAK1, NEK4, STK4, AMHR2, MAP3K1, TAOK1, MAP3K20, IKBKE, MAPK14, MAP4K4,
MAPK9, MAP3K12, STK39, EGFR, RIPK3, MAPK8, MAP4K3, MAP3K13, MAP3K2, STK25, TAOK2, NRK, STK10, MAPK13, RAF1, NLK, MOS, MAPK12, ACVR1C, ALK, MAPK3, BRAF, MAPK4, ACVR2B, ACVR1B,
PPP4C, MAP3K7, ACVRL1, MAP3K8, MAP4K2, MAP3K11, ACVR1, MAP3K15, MAP3K9, STRADB

Link: http://amigo.geneontology.org/amigo/term/GO:0004702
